Organism: Caenorhabditis elegans
Source: WormEnrichr library RNAi Phenotypes WormBase 2018
Set type: genes associated with a phenotype

Genes (108):
W06E11.1, F45G2.9, prx-10, cdk-12, znf-622, K12H4.3, Y48A6C.4, popl-1, cpl-1, snr-5, C16A3.6, mrps-34, sos-1, let-767, Y53C12B.1, set-16, erh-2, R02F2.7, B0511.6, spcs-3, mup-4, F59B2.3, kin-2, rpn-13, mrpl-32,
rnp-7, elo-5, bli-4, mrps-23, let-716, egl-18, ptc-3, pgm-2, col-180, ndab-1, nifk-1, ima-3, emg-1, mrpl-12, spc-1, elt-2, ifb-1, mig-22, F45G2.8, etfb-1, lam-3, pxl-1, tag-267, B0280.9, C34C12.8,
ppat-1, col-117, tlk-1, lpr-3, byn-1, smap-1, rpac-19, col-3, mrpl-18, egl-27, sor-1, elpc-2, rnt-1, T20B12.7, tbp-1, rpt-6, nuo-4, trr-1, T20B12.3, mrpl-16, mua-3, lpd-7, rfp-1, hgrs-1, apc-11,
smc-4, C35D10.5, prx-19, cest-17, rha-2, rbx-2, deb-1, rsp-3, mrps-18C, vha-6, tra-1, hnd-1, ubc-7, ZK899.2, rpoa-49, mrpl-11, mrpl-30, rike-1, C16A3.5, hmg-1.2, T26G10.1, K12H4.5, sbp-1, kin-15, rsp-8,
did-2, Y41C4A.9, col-125, ZK686.2, vha-20, rac-2, ifo-1, mtr-4

Gene list: early larval lethal WBPhenotype:0000057
